Gene list: PMC8387919-mmc2.xlsx-ST9 NEUROG3 Bound TF genes-Supplemental Table 9 NEUROG3 Bound TFs Genes NEUROG3
Species: Homo sapiens
Database: Enrichr library Rummagene transcription factors
Study: PMC8387919
Set type: gene sets mined from supplementary tables of open-access papers
Resource: https://rummagene.com/

Genes (1448):
ADNP ADNP2 AEBP1 AEBP2 AHCTF1 AHDC1 AHR AHRR AIRE AKAP8 AKAP8L AKNA ALX1 ALX3 ALX4 ANKZF1 AR ARHGAP35 ARID1A ARID1B ARID2 ARID3A ARID3B ARID3C ARID4A
ARID4B ARID5A ARID5B ARNT ARNT2 ARX ASCL1 ASCL2 ASCL3 ASCL4 ASCL5 ASH1L ATF1 ATF2 ATF3 ATF4 ATF5 ATF6 ATF6B ATF7 ATMIN ATOH1 ATOH7 ATOH8 ATRX
BACH1 BACH2 BARHL1 BARHL2 BARX1 BARX2 BATF BATF2 BATF3 BAZ2A BAZ2B BBX BCL11A BCL11B BCL3 BCL6 BCL6B BHLHA15 BHLHA9 BHLHE22 BHLHE23 BHLHE40 BHLHE41 BMAL1 BMAL2
BNC1 BNC2 BORCS8-MEF2B BPTF BRF2 BSX CAMTA1 CAMTA2 CARF CASZ1 CBX2 CC2D1A CCDC169-SOHLH2 CCDC17 CDC5L CDX1 CDX2 CDX4 CEBPA CEBPB CEBPD CEBPE CEBPG CEBPZ CENPA
CENPB CENPS CENPS-CORT CENPT CENPX CGGBP1 CHAMP1 CHCHD3 CIC CLOCK CNOT4 CPEB1 CPXCR1 CRAMP1 CREB1 CREB3 CREB3L1 CREB3L2 CREB3L3 CREB3L4 CREB5 CREBL2 CREBZF CREM CRX
CSRNP1 CSRNP2 CSRNP3 CTCF CTCFL CUX1 CUX2 CXXC1 CXXC4 CXXC5 DACH1 DACH2 DBP DBX1 DBX2 DDIT3 DEAF1 DLX1 DLX2 DLX3 DLX4 DLX5 DLX6 DMAP1 DMBX1
DMRT1 DMRT2 DMRT3 DMRTA1 DMRTA2 DMRTB1 DMRTC1 DMRTC1B DMRTC2 DMTF1 DNAJC1 DNAJC2 DNMT1 DNMT3A DNMT3B DNMT3L DNTTIP1 DOT1L DPF1 DPF3 DR1 DRAP1 DRGX DZIP1 E2F1
E2F2 E2F3 E2F4 E2F5 E2F6 E2F7 E2F8 E4F1 EBF1 EBF2 EBF3 EBF4 EEA1 EGR1 EGR2 EGR3 EGR4 EHF ELF1 ELF2 ELF3 ELF4 ELF5 ELK1 ELK3
ELK4 EMX1 EMX2 EN1 EN2 EOMES EPAS1 ERF ERG ESR1 ESR2 ESRRA ESRRB ESRRG ESX1 ETS1 ETS2 ETV1 ETV2 ETV3 ETV3L ETV4 ETV5 ETV6 EVX1
EVX2 FAM170A FBXL19 FERD3L FEV FEZF1 FEZF2 FIGLA FIZ1 FLI1 FLYWCH1 FOS FOSB FOSL1 FOSL2 FOXA1 FOXA2 FOXA3 FOXB1 FOXB2 FOXC1 FOXC2 FOXD1 FOXD2 FOXD3
FOXD4 FOXD4L1 FOXD4L3 FOXD4L4 FOXD4L5 FOXD4L6 FOXE1 FOXE3 FOXF1 FOXF2 FOXG1 FOXH1 FOXI1 FOXI2 FOXI3 FOXJ1 FOXJ2 FOXJ3 FOXK1 FOXK2 FOXL1 FOXL2 FOXM1 FOXN1 FOXN2
FOXN3 FOXN4 FOXO1 FOXO3 FOXO4 FOXO6 FOXP1 FOXP2 FOXP3 FOXP4 FOXQ1 FOXR1 FOXR2 FOXS1 GABPA GATA1 GATA2 GATA3 GATA4 GATA5 GATA6 GATAD1 GATAD2A GATAD2B GBX1
GBX2 GCM1 GCM2 GFI1 GFI1B GLI1 GLI2 GLI3 GLIS1 GLIS2 GLIS3 GLMP GLYR1 GMEB1 GMEB2 GPBP1 GPBP1L1 GRHL1 GRHL2 GRHL3 GSC GSC2 GSX1 GSX2 GTF2B
GTF2I GTF2IRD1 GTF2IRD2 GTF2IRD2B GTF3A GZF1 HAND1 HAND2 HBP1 HDX HELT HES1 HES2 HES3 HES5 HES6 HES7 HESX1 HEY1 HEY2 HEYL HHEX HIC1 HIC2 HIF1A
HIF3A HINFP HIVEP1 HIVEP2 HIVEP3 HLF HLX HMBOX1 HMG20A HMG20B HMGA1 HMGA2 HMGN3 HMGXB3 HMGXB4 HMX1 HMX2 HMX3 HNF1A HNF1B HNF4A HNF4G HOMEZ HOPX HOXA1
HOXA10 HOXA11 HOXA13 HOXA2 HOXA3 HOXA4 HOXA5 HOXA6 HOXA7 HOXA9 HOXB1 HOXB13 HOXB2 HOXB3 HOXB4 HOXB5 HOXB6 HOXB7 HOXB8 HOXB9 HOXC10 HOXC11 HOXC12 HOXC13 HOXC4
HOXC5 HOXC6 HOXC8 HOXC9 HOXD1 HOXD10 HOXD11 HOXD12 HOXD13 HOXD3 HOXD4 HOXD8 HOXD9 HSF1 HSF2 HSF4 HSF5 HSFY1 HSFY2 ID1 ID2 ID3 ID4 IKZF1 IKZF2
IKZF3 IKZF4 IKZF5 INSM1 INSM2 IRF1 IRF2 IRF3 IRF4 IRF5 IRF6 IRF7 IRF8 IRF9 IRX1 IRX2 IRX3 IRX4 IRX5 IRX6 ISL1 ISL2 ISX JARID2 JAZF1
JDP2 JRK JRKL JUN JUNB JUND KAT5 KAT6A KAT6B KAT7 KAT8 KCMF1 KCNIP3 KDM2A KDM2B KDM5A KDM5B KDM5C KDM5D KIN KLF1 KLF10 KLF11 KLF12 KLF13
KLF14 KLF15 KLF16 KLF17 KLF2 KLF3 KLF4 KLF5 KLF6 KLF7 KLF8 KLF9 KMT2A KMT2B L3MBTL1 L3MBTL3 L3MBTL4 LBX1 LBX2 LCOR LCORL LEF1 LHX1 LHX2 LHX3
LHX4 LHX5 LHX6 LHX8 LHX9 LIN28A LIN28B LIN54 LMX1A LMX1B LRRFIP1 LRRFIP2 LTF LYAR LYL1 MAF MAFA MAFB MAFF MAFG MAFK MAX MAZ MBD1 MBD2
MBD3 MBD4 MBD6 MBNL2 MECOM MECP2 MEF2A MEF2B MEF2C MEF2D MEIS1 MEIS2 MEIS3 MEIS3P1 MEIS3P2 MEOX1 MEOX2 MESP1 MESP2 MGA MIDEAS MIER1 MIER2 MIER3 MITF
MIXL1 MKX MLX MLXIP MLXIPL MNT MNX1 MSANTD1 MSANTD3 MSANTD4 MSC MSGN1 MSX1 MSX2 MTA1 MTA2 MTA3 MTERF1 MTERF2 MTERF3 MTERF4 MTF1 MTF2 MTHFS MXD1
MXD3 MXD4 MXI1 MYB MYBL1 MYBL2 MYCL MYCLP1 MYCN MYF5 MYF6 MYNN MYOD1 MYOG MYPOP MYRF MYRFL MYSM1 MYT1 MYT1L MZF1 NACC2 NAIF1 NANOG NANOGP1
NANOGP8 NCOA1 NCOA2 NCOA3 NCOR1 NCOR2 NEUROD1 NEUROD2 NEUROD4 NEUROD6 NEUROG1 NEUROG2 NEUROG3 NFAT5 NFATC1 NFATC2 NFATC3 NFATC4 NFE2 NFE2L1 NFE2L2 NFE2L3 NFIA NFIB NFIC
NFIL3 NFIX NFKB1 NFKB2 NFKBIA NFKBIB NFKBID NFKBIE NFKBIL1 NFKBIZ NFX1 NFXL1 NFYA NFYB NFYC NHLH1 NHLH2 NKRF NKX1-1 NKX1-2 NKX2-1 NKX2-2 NKX2-3 NKX2-4 NKX2-5
NKX2-6 NKX2-8 NKX3-1 NKX3-2 NKX6-1 NKX6-2 NKX6-3 NME1-NME2 NME2 NME2P1 NOBOX NONO NOTO NPAS1 NPAS2 NPAS3 NPAS4 NR0B1 NR0B2 NR1D1 NR1D2 NR1H2 NR1H3 NR1H4 NR1I2
NR1I3 NR2C1 NR2C2 NR2E1 NR2E3 NR2F1 NR2F2 NR2F6 NR3C1 NR3C2 NR4A1 NR4A2 NR4A3 NR5A1 NR5A2 NR6A1 NRF1 NRL NSD2 OLIG1 OLIG2 OLIG3 ONECUT1 ONECUT2 ONECUT3
OSR1 OSR2 OTP OTX1 OTX2 OVOL1 OVOL2 OVOL3 PA2G4 PATZ1 PAX1 PAX2 PAX3 PAX4 PAX5 PAX6 PAX7 PAX8 PAX9 PBRM1 PBX1 PBX2 PBX3 PBX4 PCGF2
PCGF6 PDX1 PEG3 PGR PHF1 PHF19 PHF20 PHF21A PHF5A PHOX2A PHOX2B PHTF1 PHTF2 PIN1 PITX1 PITX2 PITX3 PKNOX1 PKNOX2 PLAG1 PLAGL1 PLAGL2 PLSCR1 POGK POGZ
POU1F1 POU2AF1 POU2F1 POU2F2 POU2F3 POU3F1 POU3F2 POU3F3 POU3F4 POU4F1 POU4F2 POU4F3 POU5F1 POU5F1B POU5F2 POU6F1 POU6F2 PPARA PPARD PPARG PPP1R13L PRDM1 PRDM10 PRDM12 PRDM13
PRDM14 PRDM15 PRDM16 PRDM2 PRDM4 PRDM5 PRDM6 PRDM7 PRDM8 PRDM9 PREB PRMT3 PROP1 PROX1 PROX2 PRR12 PRRX1 PRRX2 PSPC1 PTF1A PURA PURB PURG RAG1 RARA
RARB RARG RAX RBAK RBCK1 RBPJ RBPJL RBSN RC3H2 RCOR2 RCOR3 REL RELA RELB REPIN1 RERE REST REXO4 RFX1 RFX2 RFX3 RFX4 RFX5 RFX6 RFX7
RFX8 RFXANK RFXAP RHOXF1 RLF RORA RORB RORC RREB1 RUNX1 RUNX2 RUNX3 RXRA RXRB RXRG SAFB SAFB2 SALL1 SALL2 SALL3 SALL4 SATB1 SATB2 SCMH1 SCML4
SCRT1 SCRT2 SCX SEBOX SETBP1 SETDB1 SETDB2 SFPQ SGSM2 SHOX2 SIM1 SIM2 SIX1 SIX2 SIX3 SIX4 SIX5 SIX6 SKI SKIL SKOR1 SKOR2 SMAD1 SMAD2 SMAD3
SMAD4 SMAD5 SMAD6 SMAD7 SMAD9 SMARCA1 SMARCA5 SMARCC1 SMARCC2 SMARCE1 SMYD3 SNAI1 SNAI2 SNAI3 SNAPC2 SNAPC4 SNAPC5 SOHLH1 SOHLH2 SON SOX1 SOX10 SOX11 SOX12 SOX13
SOX14 SOX15 SOX17 SOX18 SOX2 SOX21 SOX3 SOX30 SOX4 SOX5 SOX6 SOX7 SOX8 SOX9 SP1 SP100 SP110 SP140 SP140L SP2 SP3 SP4 SP5 SP6 SP7
SP8 SP9 SPACDR SPDEF SPEN SPI1 SPIB SPIC SPZ1 SRCAP SREBF1 SREBF2 SRF SRY SSRP1 ST18 STAT1 STAT2 STAT3 STAT4 STAT5A STAT5B STAT6 TADA2B TAF1
TAF1L TAL1 TAL2 TBP TBPL1 TBPL2 TBR1 TBX1 TBX10 TBX15 TBX18 TBX19 TBX2 TBX20 TBX21 TBX22 TBX3 TBX4 TBX5 TBX6 TBXT TCF12 TCF15 TCF21 TCF23
TCF24 TCF25 TCF3 TCF4 TCF7 TCF7L1 TCF7L2 TCFL5 TEAD1 TEAD2 TEAD3 TEAD4 TEF TERB1 TERF1 TERF2 TET1 TET2 TET3 TFAM TFAP2A TFAP2B TFAP2C TFAP2D TFAP2E
TFAP4 TFCP2 TFCP2L1 TFDP1 TFDP2 TFDP3 TFE3 TFEB TFEC TGIF1 TGIF2 TGIF2LX TGIF2LY THAP1 THAP11 THAP12 THAP2 THAP3 THAP4 THAP7 THRA THRB THYN1 TIGD2 TIGD3
TIGD4 TIGD5 TLX1 TLX2 TLX3 TMF1 TONSL TOPORS TOX TOX2 TOX3 TOX4 TP53 TP63 TP73 TRAFD1 TRERF1 TRPS1 TSC22D1 TSC22D2 TSC22D3 TSHZ1 TSHZ2 TSHZ3 TTF1
TWIST1 TWIST2 UBP1 UBTF UBTFL1 UBTFL6 UNCX USF1 USF2 USF3 UTF1 VAX1 VAX2 VDR VEZF1 VSX1 VSX2 WIZ WT1 XBP1 XPA YBX1 YBX2 YBX3 YY1
YY2 ZBED3 ZBED4 ZBED5 ZBED6 ZBTB1 ZBTB10 ZBTB11 ZBTB12 ZBTB14 ZBTB16 ZBTB17 ZBTB18 ZBTB2 ZBTB20 ZBTB21 ZBTB22 ZBTB24 ZBTB25 ZBTB26 ZBTB3 ZBTB32 ZBTB33 ZBTB34 ZBTB35
ZBTB37 ZBTB38 ZBTB39 ZBTB4 ZBTB40 ZBTB41 ZBTB42 ZBTB43 ZBTB44 ZBTB45 ZBTB46 ZBTB47 ZBTB48 ZBTB49 ZBTB5 ZBTB6 ZBTB7A ZBTB7B ZBTB7C ZBTB8A ZBTB8B ZBTB9 ZC3H4 ZC3H6 ZC3H8
ZEB1 ZEB2 ZFAT ZFHX2 ZFHX3 ZFHX4 ZFP1 ZFP14 ZFP2 ZFP28 ZFP3 ZFP30 ZFP37 ZFP41 ZFP42 ZFP57 ZFP62 ZFP64 ZFP69 ZFP82 ZFP90 ZFP91 ZFP92 ZFPM1 ZFPM2
ZFTA ZFX ZGLP1 ZGPAT ZHX1 ZHX2 ZHX3 ZIC1 ZIC2 ZIC3 ZIC4 ZIC5 ZIK1 ZKSCAN1 ZKSCAN2 ZKSCAN3 ZKSCAN4 ZKSCAN5 ZKSCAN7 ZKSCAN8 ZMAT1 ZMAT4 ZNF107 ZNF112 ZNF117
ZNF12 ZNF121 ZNF124 ZNF136 ZNF142 ZNF143 ZNF146 ZNF148 ZNF160 ZNF169 ZNF174 ZNF18 ZNF180 ZNF182 ZNF184 ZNF189 ZNF2 ZNF202 ZNF205 ZNF207 ZNF208 ZNF212 ZNF213 ZNF217 ZNF219
ZNF22 ZNF221 ZNF23 ZNF235 ZNF236 ZNF239 ZNF24 ZNF248 ZNF25 ZNF250 ZNF251 ZNF260 ZNF263 ZNF266 ZNF267 ZNF268 ZNF274 ZNF275 ZNF276 ZNF277 ZNF280B ZNF280C ZNF280D ZNF281 ZNF282
ZNF284 ZNF286A ZNF286B ZNF287 ZNF292 ZNF296 ZNF3 ZNF316 ZNF317 ZNF318 ZNF319 ZNF32 ZNF322 ZNF324 ZNF324B ZNF326 ZNF329 ZNF333 ZNF334 ZNF335 ZNF341 ZNF346 ZNF347 ZNF35 ZNF354A
ZNF354B ZNF354C ZNF358 ZNF362 ZNF365 ZNF366 ZNF367 ZNF382 ZNF383 ZNF384 ZNF385A ZNF385B ZNF385C ZNF394 ZNF395 ZNF397 ZNF398 ZNF407 ZNF408 ZNF410 ZNF414 ZNF418 ZNF419 ZNF420 ZNF423
ZNF426 ZNF428 ZNF429 ZNF431 ZNF436 ZNF438 ZNF444 ZNF445 ZNF446 ZNF449 ZNF45 ZNF451 ZNF454 ZNF462 ZNF467 ZNF469 ZNF471 ZNF473 ZNF474 ZNF48 ZNF483 ZNF484 ZNF486 ZNF488 ZNF490
ZNF493 ZNF496 ZNF503 ZNF506 ZNF507 ZNF511 ZNF512 ZNF512B ZNF513 ZNF516 ZNF518A ZNF518B ZNF521 ZNF524 ZNF526 ZNF532 ZNF536 ZNF541 ZNF551 ZNF557 ZNF558 ZNF561 ZNF562 ZNF566 ZNF569
ZNF574 ZNF575 ZNF579 ZNF580 ZNF582 ZNF583 ZNF585A ZNF585B ZNF592 ZNF595 ZNF597 ZNF598 ZNF600 ZNF605 ZNF606 ZNF607 ZNF608 ZNF609 ZNF618 ZNF623 ZNF628 ZNF629 ZNF639 ZNF641 ZNF644
ZNF646 ZNF648 ZNF652 ZNF653 ZNF654 ZNF655 ZNF664 ZNF665 ZNF667 ZNF668 ZNF670 ZNF672 ZNF679 ZNF683 ZNF687 ZNF688 ZNF689 ZNF691 ZNF692 ZNF696 ZNF697 ZNF7 ZNF703 ZNF704 ZNF706
ZNF707 ZNF708 ZNF709 ZNF710 ZNF711 ZNF716 ZNF718 ZNF722 ZNF726 ZNF728 ZNF729 ZNF732 ZNF735 ZNF740 ZNF746 ZNF750 ZNF76 ZNF764 ZNF768 ZNF770 ZNF771 ZNF773 ZNF775 ZNF777 ZNF780A
ZNF780B ZNF784 ZNF786 ZNF787 ZNF790 ZNF791 ZNF8 ZNF800 ZNF804A ZNF804B ZNF821 ZNF827 ZNF830 ZNF831 ZNF836 ZNF841 ZNF846 ZNF852 ZNF853 ZNF865 ZNF878 ZNF879 ZNF880 ZNF90 ZNF91
ZNF99 ZNFX1 ZSCAN10 ZSCAN12 ZSCAN18 ZSCAN2 ZSCAN20 ZSCAN21 ZSCAN22 ZSCAN25 ZSCAN26 ZSCAN29 ZSCAN30 ZSCAN4 ZSCAN5A ZSCAN5B ZSCAN5C ZSCAN5DP ZUP1 ZXDA ZXDB ZXDC ZZZ3
